NEK2
Homo sapiens, Harmonizome dataset Pathway Commons Protein-Protein Interactions

NIMA-related kinase 2. This gene encodes a serine/threonine-protein kinase that is involved in mitotic regulation. This protein is localized to the centrosome, and undetectable during G1 phase, but accumulates progressively throughout the S phase, reaching maximal levels in late G2 phase. Alternatively spliced transcript variants encoding different isoforms with distinct C-termini have been noted for this gene. [provided by RefSeq, Feb 2011] (NCBI Entrez Gene Database, 4751)

Link: http://www.ncbi.nlm.nih.gov/gene/4751
Set type: interacting protein
Association: protein-protein associations from low-throughput or high-throughput protein-protein interaction data
Measurement: association by data aggregation

Genes (65):
- SGO1 (shugoshin 1)
- SKP1 (S-phase kinase associated protein 1)
- CDK11B (cyclin dependent kinase 11B)
- ANAPC13 (anaphase promoting complex subunit 13)
- ANAPC7 (anaphase promoting complex subunit 7)
- UBC (ubiquitin C)
- CDC26 (cell division cycle 26)
- GIT1 (GIT ArfGAP 1)
- AURKA (aurora kinase A)
- CDH1 (cadherin 1)
- FZR1 (fizzy and cell division cycle 20 related 1)
- NEK11 (NIMA related kinase 11)
- DCTN1 (dynactin subunit 1)
- ANAPC11 (anaphase promoting complex subunit 11)
- CSN2 (casein beta)
- MCC (MCC regulator of Wnt signaling pathway)
- CLEC4C (C-type lectin domain family 4 member C)
- FBXO5 (F-box protein 5)
- CDC23 (cell division cycle 23)
- NRF1 (nuclear respiratory factor 1)
- ANAPC4 (anaphase promoting complex subunit 4)
- IFT140 (intraflagellar transport 140)
- ANAPC10 (anaphase promoting complex subunit 10)
- CDK11A (cyclin dependent kinase 11A)
- PPP1CC (protein phosphatase 1 catalytic subunit gamma)
- ANAPC5 (anaphase promoting complex subunit 5)
- ANAPC2 (anaphase promoting complex subunit 2)
- TRIOBP (TRIO and F-actin binding protein)
- EIF4A2 (eukaryotic translation initiation factor 4A2)
- TCF25 (TCF25 ribosome quality control complex subunit)
- CHGA (chromogranin A)
- PPP1R2 (protein phosphatase 1 regulatory inhibitor subunit 2)
- KIF18A (kinesin family member 18A)
- VCP (valosin containing protein)
- RHOB (ras homolog family member B)
- MBP (myelin basic protein)
- ANAPC16 (anaphase promoting complex subunit 16)
- HNF4A (hepatocyte nuclear factor 4 alpha)
- CCDC85A (coiled-coil domain containing 85A)
- ANAPC1 (anaphase promoting complex subunit 1)
- CDC20 (cell division cycle 20)
- CEP250 (centrosomal protein 250)
- HOMER3 (homer scaffold protein 3)
- HOMER1 (homer scaffold protein 1)
- TPM3 (tropomyosin 3)
- SPTBN4 (spectrin beta, non-erythrocytic 4)
- PPP1CA (protein phosphatase 1 catalytic subunit alpha)
- BUB3 (BUB3 mitotic checkpoint protein)
- PDE4DIP (phosphodiesterase 4D interacting protein)
- CHEK1 (checkpoint kinase 1)
- AJUBA (ajuba LIM protein)
- CTNNB1 (catenin beta 1)
- ACAD8 (acyl-CoA dehydrogenase family member 8)
- MAD2L1 (mitotic arrest deficient 2 like 1)
- CNTROB (centrobin, centriole duplication and spindle assembly protein)
- SLC25A24 (solute carrier family 25 member 24)
- STK3 (serine/threonine kinase 3)
- BUB1B (BUB1 mitotic checkpoint serine/threonine kinase B)
- MAD1L1 (mitotic arrest deficient 1 like 1)
- MAPK1 (mitogen-activated protein kinase 1)
- CDC16 (cell division cycle 16)
- NDC80 (NDC80 kinetochore complex component)
- CDC27 (cell division cycle 27)
- NEDD9 (neural precursor cell expressed, developmentally down-regulated 9)
- IMMT (inner membrane mitochondrial protein)
